Organism: Homo sapiens
Source: Enrichr library DisGeNET
Set type: genes associated with a disease
Resource: https://www.disgenet.org

Genes (60):
- ADAR (adenosine deaminase RNA specific)
- ARV1 (ARV1 fatty acid homeostasis modulator)
- ASXL1 (ASXL transcriptional regulator 1)
- ATIC (5-aminoimidazole-4-carboxamide ribonucleotide formyltransferase/IMP cyclohydrolase)
- ATP6V0A2 (ATPase H+ transporting V0 subunit a2)
- ATP6V1A (ATPase H+ transporting V1 subunit A)
- ATP6V1E1 (ATPase H+ transporting V1 subunit E1)
- BUB1B (BUB1 mitotic checkpoint serine/threonine kinase B)
- CCDC88A (coiled-coil and HOOK domain protein 88A)
- CDKL5 (cyclin dependent kinase like 5)
- CLIC2 (CLIC family member 2)
- CRPPA (CDP-L-ribitol pyrophosphorylase A)
- DPM3 (dolichyl-phosphate mannosyltransferase subunit 3, regulatory)
- ERCC6 (ERCC excision repair 6, chromatin remodeling factor)
- EZR (ezrin)
- FGFR3 (fibroblast growth factor receptor 3)
- FH (fumarate hydratase)
- FKRP (fukutin related protein)
- FKTN (fukutin)
- GUF1 (GTP binding elongation factor GUF1)
- HSPD1 (heat shock protein family D (Hsp60) member 1)
- IDS (iduronate 2-sulfatase)
- IER3IP1 (immediate early response 3 interacting protein 1)
- IFIH1 (interferon induced with helicase C domain 1)
- KCNJ6 (potassium inwardly rectifying channel subfamily J member 6)
- LARGE1 (LARGE xylosyl- and glucuronyltransferase 1)
- MECP2 (methyl-CpG binding protein 2)
- NDE1 (nudE neurodevelopment protein 1)
- OCLN (occludin)
- OFD1 (OFD1 centriole and centriolar satellite protein)
- PIGG (phosphatidylinositol glycan anchor biosynthesis class G (EMM blood group))
- PIK3R2 (phosphoinositide-3-kinase regulatory subunit 2)
- POMGNT1 (protein O-linked mannose N-acetylglucosaminyltransferase 1 (beta 1,2-))
- POMT1 (protein O-mannosyltransferase 1)
- POMT2 (protein O-mannosyltransferase 2)
- PUS3 (pseudouridine synthase 3)
- RAB18 (RAB18, member RAS oncogene family)
- RNASEH2A (ribonuclease H2 subunit A)
- RNASEH2B (ribonuclease H2 subunit B)
- RNASEH2C (ribonuclease H2 subunit C)
- RNF113A (ring finger protein 113A)
- SAMHD1 (SAM and HD domain containing deoxynucleoside triphosphate triphosphohydrolase 1)
- SEPSECS (Sep (O-phosphoserine) tRNA:Sec (selenocysteine) tRNA synthase)
- SHANK1 (SH3 and multiple ankyrin repeat domains 1)
- SHANK2 (SH3 and multiple ankyrin repeat domains 2)
- SHANK3 (SH3 and multiple ankyrin repeat domains 3)
- SHROOM4 (shroom family member 4)
- SLC1A2 (solute carrier family 1 member 2)
- SLC39A8 (solute carrier family 39 member 8)
- SLC9A6 (solute carrier family 9 member A6)
- SPTAN1 (spectrin alpha, non-erythrocytic 1)
- STRA6 (signaling receptor and transporter of retinol STRA6)
- SYNJ1 (synaptojanin 1)
- TREX1 (three prime repair exonuclease 1)
- TUBA8 (tubulin alpha 8)
- UBB (ubiquitin B)
- UNC80 (unc-80 subunit of NALCN channel complex)
- VPS53 (VPS53 subunit of GARP complex)
- ZNHIT3 (zinc finger HIT-type containing 3)
- ZSWIM6 (zinc finger SWIM-type containing 6)

Set: Profound intellectual disabilities
